Organism: Homo sapiens
Source: miEAA, GO Annotations indirect mature

microRNAs (123):
- hsa-miR-1233-5p
- hsa-miR-20b-5p
- hsa-miR-375-3p
- hsa-miR-17-5p
- hsa-let-7i-5p
- hsa-miR-519d-3p
- hsa-let-7g-5p
- hsa-miR-3611
- hsa-miR-6769b-3p
- hsa-miR-664a-3p
- hsa-miR-548v
- hsa-miR-8085
- hsa-miR-4695-3p
- hsa-miR-20a-5p
- hsa-miR-505-5p
- hsa-miR-4689
- hsa-miR-520d-5p
- hsa-miR-363-5p
- hsa-miR-6835-5p
- hsa-miR-6828-3p
- hsa-miR-3927-3p
- hsa-miR-4293
- hsa-miR-608
- hsa-miR-302a-3p
- hsa-miR-4306
- hsa-miR-1909-3p
- hsa-miR-7110-5p
- hsa-miR-4650-5p
- hsa-miR-335-5p
- hsa-miR-106b-5p
- hsa-miR-6731-5p
- hsa-miR-6786-5p
- hsa-miR-193b-3p
- hsa-miR-185-5p
- hsa-miR-6516-3p
- hsa-miR-484
- hsa-miR-3183
- hsa-miR-6814-5p
- hsa-miR-98-5p
- hsa-miR-6880-5p
- hsa-miR-6831-5p
- hsa-miR-520b-3p
- hsa-miR-6778-3p
- hsa-miR-4500
- hsa-miR-30e-5p
- hsa-miR-30c-1-3p
- hsa-miR-6878-5p
- hsa-miR-187-5p
- hsa-miR-1304-3p
- hsa-miR-6074
- hsa-miR-4279
- hsa-miR-222-3p
- hsa-miR-373-3p
- hsa-let-7c-5p
- hsa-miR-588
- hsa-miR-4723-3p
- hsa-miR-4447
- hsa-miR-106a-5p
- hsa-miR-1972
- hsa-miR-302b-3p
- hsa-miR-3175
- hsa-miR-6722-3p
- hsa-miR-4451
- hsa-miR-30c-2-3p
- hsa-miR-7111-3p
- hsa-miR-2278
- hsa-miR-520c-3p
- hsa-let-7e-5p
- hsa-miR-3622b-5p
- hsa-miR-524-5p
- hsa-miR-6751-5p
- hsa-miR-6803-5p
- hsa-miR-4651
- hsa-miR-6134
- hsa-miR-6842-5p
- hsa-miR-449b-3p
- hsa-miR-302d-3p
- hsa-miR-562
- hsa-miR-16-5p
- hsa-miR-6510-5p
- hsa-miR-6858-5p
- hsa-miR-3973
- hsa-miR-1208
- hsa-miR-3689d
- hsa-miR-320a-3p
- hsa-miR-6778-5p
- hsa-miR-1283
- hsa-miR-4644
- hsa-miR-4784
- hsa-miR-520a-3p
- hsa-miR-877-5p
- hsa-let-7d-5p
- hsa-let-7b-5p
- hsa-miR-302c-3p
- hsa-miR-526b-3p
- hsa-miR-3150a-5p
- hsa-miR-6745
- hsa-miR-3150b-3p
- hsa-miR-93-5p
- hsa-miR-544b
- hsa-miR-3150b-5p
- hsa-miR-6788-5p
- hsa-miR-6752-5p
- hsa-miR-92a-2-5p
- hsa-miR-5697
- hsa-miR-6851-5p
- hsa-miR-150-5p
- hsa-miR-548l
- hsa-miR-6736-3p
- hsa-miR-7847-3p
- hsa-miR-302e
- hsa-miR-6787-3p
- hsa-miR-7110-3p
- hsa-miR-520e-3p
- hsa-miR-372-3p
- hsa-miR-4458
- hsa-miR-520d-3p
- hsa-let-7a-5p
- hsa-miR-6071
- hsa-miR-221-3p
- hsa-miR-6760-3p
- hsa-let-7f-5p
- hsa-miR-4472

microRNA set: single-stranded DNA 5'-3' DNA exonuclease activity (GO:0045145)
